# alpha-Neu5Ac

Organism: Homo sapiens
Source: DSigDB
Evidence: text mining of abstracts

Genes named with it (47):
- INS (insulin): PMID 23592889, 22361828, 21670739, 21518972, 22416450, 23179201
- CD44 (CD44 molecule (IN blood group)): PMID 23245321, 22496644, 20164754, 22613441, 19758337, 23522491
- CASP3 (caspase 3): PMID 20102336, 19863553, 24122153, 23292941, 23538063
- DENND2B (DENN domain containing 2B): PMID 22040019, 23363837, 23340226, 24730724, 21724898, 22532090
- FN1 (fibronectin 1): PMID 22426199, 23701962, 22427509, 25076859, 20053131, 23292109
- ALB (albumin): PMID 22170422, 21763044, 22647151, 21865779, 24595372, 24906623
- RAB1A (RAB1A, member RAS oncogene family): PMID 20176951, 21743811, 21734656, 22158903, 22158903, 22228731
- JAG1 (jagged canonical Notch ligand 1): PMID 20400544, 22053852, 24113399, 20303353, 24073313, 25101063
- OPTN (optineurin): PMID 24134731, 23150404, 23150405, 22092715, 22092715, 22519749
- SUMF2 (sulfatase modifying factor 2): PMID 24641543, 20042625, 22189732, 21463711, 20884770, 20538891
- TNF (tumor necrosis factor): PMID 22047831, 24820797, 20008148, 20008148, 23755130, 20202046
- PCNA (proliferating cell nuclear antigen): PMID 22987820, 19680827, 22940218, 23160694, 20164754
- NONO (non-POU domain containing octamer binding): PMID 24688229, 20955240, 22848580, 23460746, 23762026, 23307811
- HPD (4-hydroxyphenylpyruvate dioxygenase): PMID 22092602, 20056705, 21637816, 22612329, 24417083, 21978954
- ARL2BP (ARF like GTPase 2 binding protein): PMID 21541222, 21158220, 21593186, 21593186, 23110775, 23110775
- REG3A (regenerating family member 3 alpha): PMID 21958868, 22509021, 24043915, 25063382, 21757178
- IL6 (interleukin 6): PMID 23648135, 23279051, 23292941, 20392887, 24229039, 20711431
- DDR2 (discoidin domain receptor tyrosine kinase 2): PMID 22865844, 22092715, 22685276, 23799632, 23507310, 20303353
- PRDX2 (peroxiredoxin 2): PMID 22821981, 22139148, 25076986, 23710762, 20176077, 21234771
- EMCN (endomucin): PMID 20480364, 22262104, 21890436, 23270379, 23270379, 23832782
- USO1 (USO1 vesicle transport factor): PMID 21285351, 23547883, 21646452, 22253442, 21245534, 23028322
- MAPK3 (mitogen-activated protein kinase 3): PMID 21044238, 23409168, 22528484, 21670739, 20957672, 23279051
- ATP1B1 (ATPase Na+/K+ transporting subunit beta 1): PMID 23583564, 22828341, 20363945, 20398206, 21352491, 23583757
- SLC9A6 (solute carrier family 9 member A6): PMID 20335411, 23827369, 20072161, 24324543, 22911641, 24135699
- MMP2 (matrix metallopeptidase 2): PMID 21380971, 20845081, 20197061, 22618595, 24631744, 21996715
- COX8C (cytochrome c oxidase subunit 8C): PMID 23740497, 21057811, 20881172, 20053580, 23576276, 22155818
- POLD4 (DNA polymerase delta 4, accessory subunit): PMID 23029142, 23666054, 23946608, 23409168, 20478826, 22404444
- COL1A2 (collagen type I alpha 2 chain): PMID 22617071, 22617071, 23802117, 20583157, 22795107, 22206639
- AURKB (aurora kinase B): PMID 22857613, 22571662, 22571662, 21321072, 21321072, 23625845
- NRG1 (neuregulin 1): PMID 20218976, 20218976, 19681757, 21653853, 21653853, 21745728
- ST8: PMID 23363837, 20881172, 20884770, 22131081, 19926728, 23563822
- SERPINB2 (serpin family B member 2): PMID 21244532, 23946608, 21195664, 21786571, 25101063
- ATP8A2 (ATPase phospholipid transporting 8A2): PMID 21596754, 21454654, 21121896, 23902381, 23416110, 24389247
- ERBB2 (erb-b2 receptor tyrosine kinase 2): PMID 21220208, 23650604, 22528484, 21507905, 24918438, 23313504
- KRIT1 (KRIT1 ankyrin repeat containing): PMID 23929370, 23243304, 22050205, 20080557, 21806704
- GCK (glucokinase): PMID 24908738, 20089269, 22245293, 23082817, 22934516, 24595372
- CASP1 (caspase 1): PMID 20048047, 20955240, 19863553, 23460746, 23762026, 23307811
- CDH2 (cadherin 2): PMID 20150642, 20150642, 22558441, 20164754, 24280762
- ABCA1 (ATP binding cassette subfamily A member 1): PMID 21044238, 21747787, 23362877, 25101063, 20711431
- EGFR (epidermal growth factor receptor): PMID 20820870, 23004020, 22496644, 24073313, 23681474, 20507990
- CD4 (CD4 molecule): PMID 23379648, 22361828, 22038917, 21990950, 23870732, 23522788
- NLRC4 (NLR family CARD domain containing 4): PMID 23753633, 20048047, 20955240, 19863553, 23460746, 23762026
- COL3A1 (collagen type III alpha 1 chain): PMID 23688910, 23489429, 22235340, 20720362, 24971038, 24385391
- CYREN (cell cycle regulator of NHEJ): PMID 22787332, 22800750, 24194885, 23851584, 23095230, 24382157
- TPM3 (tropomyosin 3): PMID 21615206, 22427950, 23519659, 23709217, 22308393
- RHO (rhodopsin): PMID 21115658, 24642951, 22006923, 23178551, 22618595, 24938626
- MMP9 (matrix metallopeptidase 9): PMID 20229282, 20229282, 20845081, 19680827, 19680827, 24473089
